Organism: Homo sapiens
Source: Harmonizome dataset CTD Gene-Disease Associations
Set type: disease
Association: gene-disease associations by manual literature curation
Measurement: association by literature curation

Genes (114):
- HMOX1 (heme oxygenase 1)
- HP (haptoglobin)
- NOS3 (nitric oxide synthase 3)
- ALB (albumin)
- AGER (advanced glycosylation end-product specific receptor)
- MTHFR (methylenetetrahydrofolate reductase)
- ASS1 (argininosuccinate synthase 1)
- CYBA (cytochrome b-245 alpha chain)
- PPARA (peroxisome proliferator activated receptor alpha)
- TGFB1 (transforming growth factor beta 1)
- PPARGC1A (PPARG coactivator 1 alpha)
- CAT (catalase)
- LEP (leptin)
- ADIPOQ (adiponectin, C1Q and collagen domain containing)
- VEGFA (vascular endothelial growth factor A)
- NOS2 (nitric oxide synthase 2)
- ICAM1 (intercellular adhesion molecule 1)
- CCL2 (C-C motif chemokine ligand 2)
- IL1B (interleukin 1 beta)
- RELA (RELA proto-oncogene, NF-kB subunit)
- PPARG (peroxisome proliferator activated receptor gamma)
- MAPK3 (mitogen-activated protein kinase 3)
- IL6 (interleukin 6)
- LIPE (lipase E, hormone sensitive type)
- AGT (angiotensinogen)
- CASP3 (caspase 3)
- INS (insulin)
- GPT (glutamic--pyruvic transaminase)
- CAV1 (caveolin 1)
- SCARB1 (scavenger receptor class B member 1)
- GSK3B (glycogen synthase kinase 3 beta)
- ACE (angiotensin I converting enzyme)
- TNF (tumor necrosis factor)
- ABCA1 (ATP binding cassette subfamily A member 1)
- VCAM1 (vascular cell adhesion molecule 1)
- MMP9 (matrix metallopeptidase 9)
- CCN2 (cellular communication network factor 2)
- CD36 (CD36 molecule (CD36 blood group))
- APOA1 (apolipoprotein A1)
- NOX4 (NADPH oxidase 4)
- SERPINE1 (serpin family E member 1)
- APOE (apolipoprotein E)
- MAPK1 (mitogen-activated protein kinase 1)
- EDN1 (endothelin 1)
- MPO (myeloperoxidase)
- FASN (fatty acid synthase)
- SELP (selectin P)
- ACTA2 (actin alpha 2, smooth muscle)
- MMP2 (matrix metallopeptidase 2)
- THBS1 (thrombospondin 1)
- HMGCR (3-hydroxy-3-methylglutaryl-CoA reductase)
- NPPB (natriuretic peptide B)
- IRS1 (insulin receptor substrate 1)
- IFNG (interferon gamma)
- NFKB1 (nuclear factor kappa B subunit 1)
- COL3A1 (collagen type III alpha 1 chain)
- AKT1 (AKT serine/threonine kinase 1)
- SLC2A4 (solute carrier family 2 member 4)
- ITGA2 (integrin subunit alpha 2)
- BCL2 (BCL2 apoptosis regulator)
- EIF4EBP1 (eukaryotic translation initiation factor 4E binding protein 1)
- NCF1 (neutrophil cytosolic factor 1)
- BCL2L1 (BCL2 like 1)
- PCK1 (phosphoenolpyruvate carboxykinase 1)
- SOD1 (superoxide dismutase 1)
- FGF21 (fibroblast growth factor 21)
- OLR1 (oxidized low density lipoprotein receptor 1)
- TIMP1 (TIMP metallopeptidase inhibitor 1)
- CPT1A (carnitine palmitoyltransferase 1A)
- NRF1 (nuclear respiratory factor 1)
- RETN (resistin)
- LITAF (lipopolysaccharide induced TNF factor)
- TFAM (transcription factor A, mitochondrial)
- COL1A1 (collagen type I alpha 1 chain)
- SIRT1 (sirtuin 1)
- ADIPOR1 (adiponectin receptor 1)
- PRKCA (protein kinase C alpha)
- VDAC1 (voltage dependent anion channel 1)
- CRP (C-reactive protein)
- ATP5F1B (ATP synthase F1 subunit beta)
- MYH7 (myosin heavy chain 7)
- FASLG (Fas ligand)
- GCG (glucagon)
- SREBF1 (sterol regulatory element binding transcription factor 1)
- SOD2 (superoxide dismutase 2)
- NR1H3 (nuclear receptor subfamily 1 group H member 3)
- BZW1 (basic leucine zipper and W2 domains 1)
- INSR (insulin receptor)
- HSPB1 (heat shock protein family B (small) member 1)
- POR (cytochrome p450 oxidoreductase)
- CCNE1 (cyclin E1)
- G6PC1 (glucose-6-phosphatase catalytic subunit 1)
- GSTA2 (glutathione S-transferase alpha 2)
- PPARD (peroxisome proliferator activated receptor delta)
- PTGS2 (prostaglandin-endoperoxide synthase 2)
- CYP2D6 (cytochrome P450 family 2 subfamily D member 6 (gene/pseudogene))
- GYS2 (glycogen synthase 2)
- PDGFB (platelet derived growth factor subunit B)
- ST3GAL1 (ST3 beta-galactoside alpha-2,3-sialyltransferase 1)
- ATP2A2 (ATPase sarcoplasmic/endoplasmic reticulum Ca2+ transporting 2)
- FN1 (fibronectin 1)
- MAPK14 (mitogen-activated protein kinase 14)
- CYP3A4 (cytochrome P450 family 3 subfamily A member 4)
- PRKCB (protein kinase C beta)
- ADRB1 (adrenoceptor beta 1)
- MYC (MYC proto-oncogene, bHLH transcription factor)
- RAC1 (Rac family small GTPase 1)
- APLN (apelin)
- APOB (apolipoprotein B)
- KEAP1 (kelch like ECH associated protein 1)
- CSRP3 (cysteine and glycine rich protein 3)
- TMSB4X (thymosin beta 4 X-linked)
- ANGPT2 (angiopoietin 2)
- CTNNB1 (catenin beta 1)

Gene list: Diabetic Angiopathies
Link: http://ctdbase.org/detail.go?type=disease&acc=MESH:D003925
